Organism: Homo sapiens
Source: miEAA, MNDR precursor

microRNAs (12):
hsa-mir-486-1, hsa-mir-203a, hsa-mir-663a, hsa-mir-151a, hsa-mir-1972-1, hsa-mir-371a, hsa-mir-509-1, hsa-mir-664a, hsa-mir-124-2, hsa-mir-451a, hsa-mir-1184-1, hsa-mir-124-3

microRNA set: Carcinoma Embryonal
